GO term: spliceosomal tri-snRNP complex assembly
Species: Arabidopsis thaliana
Database: Gene Ontology annotations
Description: The formation of a tri-snRNP complex containing U4 and U6 (or U4atac and U6atac) snRNAs and U5 snRNAs and associated proteins. This includes reannealing of U4 and U6 (or U4atac and U6atac) snRNAs released from previous rounds of splicing to reform the U4/U6 snRNP (or U4atac/U6atac snRNP) as well as the subsequent association of the U5 snRNP with the U4/U6 snRNP (or U4atac/U6atac snRNP) to form a tri-snRNP that is ready to reassemble into another spliceosome complex.
Identifier: GO:0000244
Synonyms: assembly of spliceosomal tri-snRNP; spliceosomal tri-snRNP assembly
Parent terms: is a spliceosomal snRNP assembly
Aspect: biological process
Evidence codes: IBA biological aspect of ancestor; IEA electronic annotation

Genes annotated directly (3):
- AT5G13970 (midasin-like protein): involved in, IBA
- AT5G13310 (uncharacterized protein): involved in, IBA
- EMB2770 (pre-mRNA splicing factor-like protein): involved in, IBA

Genes annotated directly: involved in, IEA (5):
AT1G70400 emb1220 U5.10 U6-29 U6acat
